Phenotype: pectoral fin blood vessel
Species: Danio rerio
Database: ZFIN single-gene phenotypes, by affected structure or process
Description: Blood vessel part of pectoral fin.
Identifier: ZFA:0005301
Parent terms: is a anatomical entity; is a fin blood vessel; part of pectoral fin vasculature
Child terms with annotated genes: pectoral artery (1)
Aspect: zebrafish anatomy

Genes whose perturbation gives this phenotype (2):
- hspa12b (heat shock protein family A (Hsp70) member 12B): (central region decreased width) WT + MO1-hspa12b ZDB-PUB-060921-13
- bmp10 (bone morphogenetic protein 10): (hemorrhagic) bmp10<pt527/pt527> ZDB-PUB-191213-6

Further genes annotated to more specific terms (1):
- aqp1a.1 (aquaporin 1 (Colton blood group) a, tandem duplicate 1)
